# KMT2C (lysine methyltransferase 2C)

Organism: Homo sapiens
Source: LncTarD

Positively regulated targets (1):
- HOTAIR (HOX transcript antisense RNA): Breast cancer, transcriptional regulation, cancer progression(+); PMID 23375982
